Organism: Schizosaccharomyces pombe
Source: Gene Ontology annotations
Aspect: biological process
Evidence codes: IBA biological aspect of ancestor

Genes annotated directly (2):
- rmp1 (ribonuclease MRP complex subunit): involved in, IBA
- pop8 (RNase P and RNase MRP subunit Pop8): involved in, IBA

GO term: nuclear-transcribed mRNA catabolic process, RNase MRP-dependent
A minor MRP-dependent nuclear-transcribed mRNA degradation pathway that begins with an endonucleolytic cleavage to generate unprotected ends.
Identifier: GO:0000294
Synonyms: nuclear mRNA catabolic process, endonucleolytic cleavage-dependent decay
Parent terms: is a nuclear-transcribed mRNA catabolic process
